PPAP2B
Homo sapiens, miEAA, NPInter mature

microRNAs (107):
- hsa-miR-100-3p
- hsa-miR-101-3p
- hsa-miR-103a-2-5p
- hsa-miR-107
- hsa-miR-1207-3p
- hsa-miR-1237-3p
- hsa-miR-124-3p
- hsa-miR-1248
- hsa-miR-1249-3p
- hsa-miR-1255a
- hsa-miR-1255b-5p
- hsa-miR-128-3p
- hsa-miR-1283
- hsa-miR-1298-5p
- hsa-miR-1323
- hsa-miR-1324
- hsa-miR-148a-3p
- hsa-miR-148b-3p
- hsa-miR-152-3p
- hsa-miR-155-3p
- hsa-miR-15a-3p
- hsa-miR-15b-3p
- hsa-miR-16-1-3p
- hsa-miR-181a-3p
- hsa-miR-181b-5p
- hsa-miR-181c-3p
- hsa-miR-181d-5p
- hsa-miR-185-3p
- hsa-miR-188-3p
- hsa-miR-18a-3p
- hsa-miR-18b-3p
- hsa-miR-18b-5p
- hsa-miR-1913
- hsa-miR-195-3p
- hsa-miR-2116-3p
- hsa-miR-216a-3p
- hsa-miR-217-5p
- hsa-miR-223-3p
- hsa-miR-224-3p
- hsa-miR-2278
- hsa-miR-25-3p
- hsa-miR-26a-2-3p
- hsa-miR-26b-3p
- hsa-miR-27a-3p
- hsa-miR-27b-3p
- hsa-miR-29a-3p
- hsa-miR-302a-3p
- hsa-miR-302b-3p
- hsa-miR-302d-3p
- hsa-miR-3120-3p
- hsa-miR-3152-3p
- hsa-miR-3155a
- hsa-miR-3173-3p
- hsa-miR-3181
- hsa-miR-3184-3p
- hsa-miR-32-3p
- hsa-miR-324-3p
- hsa-miR-330-3p
- hsa-miR-335-3p
- hsa-miR-363-3p
- hsa-miR-367-3p
- hsa-miR-3681-3p
- hsa-miR-370-3p
- hsa-miR-375-3p
- hsa-miR-378a-3p
- hsa-miR-378b
- hsa-miR-378c
- hsa-miR-384
- hsa-miR-422a
- hsa-miR-423-5p
- hsa-miR-424-3p
- hsa-miR-4262
- hsa-miR-4274
- hsa-miR-4291
- hsa-miR-4306
- hsa-miR-4313
- hsa-miR-433-3p
- hsa-miR-450b-3p
- hsa-miR-4644
- hsa-miR-4735-5p
- hsa-miR-494-3p
- hsa-miR-495-3p
- hsa-miR-497-3p
- hsa-miR-501-3p
- hsa-miR-520d-3p
- hsa-miR-520f-3p
- hsa-miR-520g-3p
- hsa-miR-524-3p
- hsa-miR-525-3p
- hsa-miR-543
- hsa-miR-545-3p
- hsa-miR-548c-3p
- hsa-miR-548o-3p
- hsa-miR-548u
- hsa-miR-561-3p
- hsa-miR-570-3p
- hsa-miR-592
- hsa-miR-597-5p
- hsa-miR-629-3p
- hsa-miR-654-3p
- hsa-miR-659-3p
- hsa-miR-665
- hsa-miR-6838-5p
- hsa-miR-877-3p
- hsa-miR-922
- hsa-miR-92a-1-5p
- hsa-miR-92b-3p
